Gene list: TG(18:1(11Z)/20:2n6/22:4(7Z,10Z,13Z,16Z))
Species: Homo sapiens
Database: Harmonizome dataset HMDB Metabolites of Enzymes
Link: http://www.hmdb.ca/metabolites/HMDB49441
Set type: metabolite
Association: protein-metabolite associations by manual literature curation
Measurement: association by literature curation

Genes (34):
LIPF, LIPE, PNPLA4, MTTP, MOGAT1, CD36, PNLIPRP2, APOE, LIPG, PLB1, PNPLA3, APOA5, DGAT1, PNLIPRP1, MOGAT3, PNLIP, P4HB, LIPA, APOB, APOA1, SLC27A1, CPT1B, LPL, APOC3, MGLL,
CPT2, APOA4, CETP, DGAT2, LIPC, MOGAT2, CPT1A, CES1, CEL
